Organism: Homo sapiens
Source: ChEA3 tissue library, brain
Content: genes co-expressed with the factor in samples of this tissue

Co-expressed genes (300):
BCL9P1 SPDYE20P RP4-753D5.3 PGGT1BP1 RP11-185O21.1 SMC4P1 RP11-203I2.2 GCSHP2 RP1-128O3.5 RP11-468N14.11 AK3P4 RPL6P5 KIR2DL4 MAGED2 TP53BP1 CNOT9 ANKRD10 SYNE2 NFE2L3P1 RP13-346H10.2 RANP7 RDH16 KLRF1 HSPE1P13 ARID2
AC002429.4 PHB1P8 CTD-3193K9.1 RP11-235G24.2 H3-3B LIX1 NOL11 ARRDC3 RP11-434J24.2 CTC-493P15.2 ZNF286A LTV1P1 CTCFL THRAP3 IARS2P1 GADL1 SLC30A2 CAVIN4 EFCAB3 FAM106C MYL12BP3 C1QTNF9 DRC3 TRHR EHHADH
TAF1L DNAI2 PDCD4 ANKLE1 CFL1P3 RP11-74M13.4 RP4-635E18.9 RNF135 SLC22A11 C10orf95 TMEM78 PLA2G4D MRLN ZNF671 ZNF662 GAPDHP62 AMD1P4 ITGA2 RP11-629B11.4 LDAF1 DPYSL2 TRIM59 RP11-460G11.2 CSNK1A1 HSP90AA1
FAM106A APELA TMPOP1 PPP6R3 CDC20B CLEC17A ZNF569 RBM41 VPS45 GLYATL1 CNOT2 LCLAT1 JKAMP TCF23 IL12B WDR35 SARNP POLL NATD1 FAM117B ARGFXP2 GTSF1 C3orf49 MCOLN3 INSL6
ZNF660 NPM1P29 KLHL28 AEBP2 CUL4AP1 DYNAP LINC02898 CAPSL LDHC NBPF26 RP11-515E23.1 BAZ2B USP17L23 TOB1 ALPK1 LDHAL6CP XRRA1 ACSM2A GALR1 RP11-386I23.1 SLC34A2 FYB2 ZBP1 CPN2 ILDR1
RP11-586K12.13 AL365202.1 ANAPC15 F2RL3 TUBA1A ADGRE2 IL12RB1 DNAH12 ASZ1 CLEC4C AC008072.1 RPL7 RP11-572P18.1 OPRM1 SRSF6 CPNE1 OR8R1P SOX9 AC131263.1 MEIOC RP5-1000K24.2 C9orf72 OR13C1P ASB4 CASP14
NIBAN3 CTD-2233C11.3 SLC22A25 IL27 MTRF1 GGNBP1 ACSM2B CFAP107 PTBP2 COLQ LRRC74B HTRA4 CALM2 GTF2IP7 XAGE5 PSCA DELEC1 NEU3 STMND1 MTATP6P9 ANKRD20A19P LILRB4 DNASE1L3 RP11-156G14.6 PCDHA4
SCART1 CYSLTR2 PATE4 ZNF665 CABP4 LDHB SULT1C4 VCAM1 SRPRB ETNK1 UNC45B NECTIN4 MMS22L UGT2A1 MIPEPP1 CCDC191 RP11-320L11.2 CLLU1 CYP3A7 ZNF969P ZFP42 GAPDHP40 TBL1XR1 C1orf141 OLA1P3
NCMAP SNX29P2 SHC4 TDRD12 SACK1F HPSE SLC47A1 ARHGAP15 SLCO4C1 GBP6 NAA15 CFAP70 RP11-454P7.3 RP1-168P16.3 TMEM236 MYO1F C1orf167 RPL7L1P7 RP11-468N14.10 DNAJB7 TFAP2C TP53 TMPRSS4 SULT2B1 ZNF716
PRR4 HTR3B RP11-307A17.2 RP11-286N22.8 SLIRP-OT1 AASS PRH1 PABPC1P11 DNAJB13 RP4-675G8.3 ATP6V0D2 CFAP52 RP11-44N12.4 NF1P6 SH2D6 SKIDA1 PIAS1 CTD-2554C21.2 USP3 DUOX2 TEKT2 BET1 REDIC1 FCRL1 TNFAIP8
WDR5B CEACAM1 CCDC200 SIGLEC11 DAAM1 IKZF3 CC2D2A AMBN G6PC2 NXNL1 TECRL RP11-449L13.2 CD180 CTD-2062A1.2 MLKL RP1-274L7.4 MTATP6P15 FAM111A RAD51D INTS12 RMI2 ARL17B LRRC10 EXOC3L2 LYL1
KCNJ13 PRMT9 ZPBP2 MCOLN2 SIGLEC10 BNIP3P25 DZANK1 SLIT2 PSMA2P1 ZNF789 RP11-9J18.1 SAR1A TRA2A APOF KCNE4 HMGB1P36 RP5-933K21.2 EFCAB13 SPDYE2 MCTP2 CLK1 GGT6 USP9YP3 HLTF PMS2P4

Transcription factor: TCF24 (transcription factor 24)
